Phenotype: Reduced orotidine 5-prime phosphate decarboxylase level
Species: Homo sapiens
Database: Human Phenotype Ontology gene annotations
Description: An abnormal decrease in orotidine 5'-phosphate decarboxylase level.
Identifier: HP:0003267
Parent terms: is a Abnormal circulating enzyme concentration or activity

Genes with this phenotype in their diseases (1):
- UMPS (uridine monophosphate synthetase): orotic aciduria (OMIM:258900)
